Hycanthone
Homo sapiens, Harmonizome dataset CTD Gene-Chemical Interactions

A thioxanthen-9-one compound having a hydroxymethyl substituent at the 1-position and a 2-[(diethylamino)ethyl]amino substituent at the 4-position. It was formerly used (particularly as the monomethanesulfonic acid salt) as a schistosomicide for individual or mass treatement of infection with Schistosoma haematobium and S. mansoni, but due to its toxicity and concern about possible carcinogenicity, it has been replaced by other drugs such as praziquantel. (Chemical Entities of Biological Interest Ontology, CHEBI_52768)

Link: http://ctdbase.org/detail.go?type=chem&acc=D006826
Set type: chemical
Association: gene-chemical associations by manual literature curation
Measurement: association by literature curation

Genes (1):
- NR1I2 (nuclear receptor subfamily 1 group I member 2)
